Organism: Homo sapiens
Source: miEAA, miRTarBase mature

microRNAs (3):
- hsa-miR-136-5p
- hsa-miR-181a-5p
- hsa-miR-26b-5p

microRNA set: MADD
